GO0030276 clathrin binding
Rattus norvegicus, miEAA, miRWalk GO mature

microRNAs (3):
rno-miR-292-5p, rno-miR-30a-5p, rno-miR-30e-5p
